# ST segment elevation

Organism: Homo sapiens
Source: Human Phenotype Ontology gene annotations

An electrocardiographic anomaly in which the ST segment is observed to be located superior to the isoelectric line.

Genes with this phenotype in their diseases (26):
- PKP2 (plakophilin 2): Brugada syndrome (ORPHA:130, frequent)
- SCN10A (sodium voltage-gated channel alpha subunit 10): Brugada syndrome (ORPHA:130, frequent)
- GYG1 (glycogenin 1): Glycogen storage disease with severe cardiomyopathy due to glycogenin deficiency (ORPHA:263297, frequent); glycogen storage disease XV (OMIM:613507, 1/1)
- GPD1L (glycerol-3-phosphate dehydrogenase 1 like): Brugada syndrome (ORPHA:130, frequent)
- CACNB2 (calcium voltage-gated channel auxiliary subunit beta 2): Brugada syndrome (ORPHA:130, frequent)
- KCNE3 (potassium voltage-gated channel subfamily E regulatory subunit 3): Brugada syndrome (ORPHA:130, frequent); Brugada syndrome 6 (OMIM:613119, 4/4)
- SCN2B (sodium voltage-gated channel beta subunit 2): Brugada syndrome (ORPHA:130, frequent); atrial fibrillation, familial, 14 (OMIM:615378, 2/2)
- KCND3 (potassium voltage-gated channel subfamily D member 3): Brugada syndrome (ORPHA:130, frequent); Brugada syndrome 9 (OMIM:616399, 2/2)
- POLG (DNA polymerase gamma, catalytic subunit): Recessive mitochondrial ataxia syndrome (ORPHA:94125, frequent)
- TRPM4 (transient receptor potential cation channel subfamily M member 4): Brugada syndrome (ORPHA:130, frequent)
- SEMA3A (semaphorin 3A): Brugada syndrome (ORPHA:130, frequent)
- SCN5A (sodium voltage-gated channel alpha subunit 5): Brugada syndrome (ORPHA:130, frequent)
- SCNN1A (sodium channel epithelial 1 subunit alpha): Brugada syndrome (ORPHA:130, frequent)
- OAS2 (2'-5'-oligoadenylate synthetase 2): autoimmune interstitial lung, joint, and kidney disease (OMIM:621409, 1/1)
- HCN4 (hyperpolarization activated cyclic nucleotide gated potassium channel 4): Brugada syndrome (ORPHA:130, frequent); Brugada syndrome 8 (OMIM:613123, 1/1)
- PRKAG2 (protein kinase AMP-activated non-catalytic subunit gamma 2): lethal congenital glycogen storage disease of heart (OMIM:261740, 2/5)
- SLMAP (sarcolemma associated protein): Brugada syndrome (ORPHA:130, frequent)
- CACNA1C (calcium voltage-gated channel subunit alpha1 C): Brugada syndrome (ORPHA:130, frequent)
- KCNE5 (potassium voltage-gated channel subfamily E regulatory subunit 5): Brugada syndrome (ORPHA:130, frequent)
- CACNA2D1 (calcium voltage-gated channel auxiliary subunit alpha2delta 1): Brugada syndrome (ORPHA:130, frequent)
- KCNJ8 (potassium inwardly rectifying channel subfamily J member 8): Brugada syndrome (ORPHA:130, frequent)
- SCN3B (sodium voltage-gated channel beta subunit 3): Brugada syndrome (ORPHA:130, frequent); Brugada syndrome 7 (OMIM:613120)
- SCN1B (sodium voltage-gated channel beta subunit 1): Brugada syndrome (ORPHA:130, frequent); Brugada syndrome 5 (OMIM:612838)
- ABCC9 (ATP binding cassette subfamily C member 9): Brugada syndrome (ORPHA:130, frequent)
- AKAP9 (A-kinase anchoring protein 9): Brugada syndrome (ORPHA:130, frequent)
- RANGRF (RAN guanine nucleotide release factor): Brugada syndrome (ORPHA:130, frequent)

Identifier: HP:0012251
Parent terms: is a Abnormal ST segment
